# PMC10363146-41598 2023 38681 MOESM1 ESM.pdf-502-DNMT1 DNMT1

Organism: Homo sapiens
Source: Enrichr library Rummagene transcription factors
Set type: gene sets mined from supplementary tables of open-access papers
Resource: https://rummagene.com/

Genes (22):
ALS2, CAMP, COX11, ERO1B, KDM5D, MC5R, METTL2A, METTL2B, MTHFD1L, MYBBP1A, NAA35, PGLYRP2, RNASE9, RNF149, ROCK2, RTN4RL2, STRBP, TRMT1L, WDR11, ZNF124, ZNF136, ZNF670

Study: PMC10363146
